Gene list: Pregnancy Complications, Cardiovascular
Species: Homo sapiens
Database: Harmonizome dataset HuGE Navigator Gene-Phenotype Associations
Set type: phenotype
Association: gene-phenotype associations by automated GWAS curation
Measurement: genetic association by text-mining

Genes (38):
- ABO (ABO, alpha 1-3-N-acetylgalactosaminyltransferase and alpha 1-3-galactosyltransferase)
- ACE (angiotensin I converting enzyme)
- ACSM3 (acyl-CoA synthetase medium chain family member 3)
- ADRB3 (adrenoceptor beta 3)
- AGT (angiotensinogen)
- AGTR1 (angiotensin II receptor type 1)
- AGTR2 (angiotensin II receptor type 2)
- ANXA5 (annexin A5)
- APOE (apolipoprotein E)
- BHMT (betaine--homocysteine S-methyltransferase)
- CLU (clusterin)
- CMA1 (chymase 1)
- CYBA (cytochrome b-245 alpha chain)
- CYP21A2 (cytochrome P450 family 21 subfamily A member 2)
- CYP2D6 (cytochrome P450 family 2 subfamily D member 6 (gene/pseudogene))
- CYP3A4 (cytochrome P450 family 3 subfamily A member 4)
- CYP3A5 (cytochrome P450 family 3 subfamily A member 5)
- EPHX1 (epoxide hydrolase 1)
- F12 (coagulation factor XII)
- F2 (coagulation factor II, thrombin)
- F5 (coagulation factor V)
- FGB (fibrinogen beta chain)
- GSTP1 (glutathione S-transferase pi 1)
- IL10 (interleukin 10)
- ITGA2 (integrin subunit alpha 2)
- ITGB3 (integrin subunit beta 3)
- LEP (leptin)
- LPL (lipoprotein lipase)
- MMP1 (matrix metallopeptidase 1)
- MTHFR (methylenetetrahydrofolate reductase)
- MTRR (5-methyltetrahydrofolate-homocysteine methyltransferase reductase)
- NOS3 (nitric oxide synthase 3)
- NR3C2 (nuclear receptor subfamily 3 group C member 2)
- PROCR (protein C receptor)
- PTHLH (parathyroid hormone like hormone)
- SERPINE1 (serpin family E member 1)
- SLC19A1 (solute carrier family 19 member 1)
- TNF (tumor necrosis factor)
